retinopathy-sensory neuropathy syndrome
Homo sapiens, Rat Genome Database disease ontology annotations

A syndrome characterized by progressive visual impairment due to retinopathy (usually retinitis pigmentosa) and progressive sensory neuropathy resulting in distal sensory loss of various modalities (vibration, proprioception, pain) that has material basis inhomozygous or compound heterozygous mutation in the FLVCR1 gene on chromosome 1q32.

Identifier: DOID:0061157
Synonyms: AXPC1; PCARP; POSTERIOR COLUMN ATAXIA-RETINITIS PIGMENTOSA SYNDROME; posterior column ataxia with retinitis pigmentosa; RETSNS
Parent terms: is a autosomal recessive disease; is a retinitis pigmentosa; is a syndrome; is a Ataxia
Evidence codes: EXP inferred from experiment; IAGP association of genotype and phenotype

Genes annotated directly (2):
- FLVCR1 (FLVCR choline and heme transporter 1): EXP from CTD; IAGP from ClinVar; IAGP from OMIM; 7 more
- FLVCR2 (FLVCR choline and putative heme transporter 2): IAGP from ClinVar PMID:25741868
